Phenotype: inviable elongated aseptate cell
Species: Schizosaccharomyces pombe
Database: PomBase single-locus phenotype annotations
Description: A cell phenotype in which a cell has no septum, is elongated, and is inviable.
Identifier: FYPO:0002066
Synonyms: inviable elongated aseptate cell during vegetative growth; inviable long aseptate cell; lethal; elongated aseptate cell
Parent terms: is a elongated aseptate vegetative cell; is a inviable elongated vegetative cell; is a inviable aseptate vegetative cell
Child terms with annotated genes: inviable elongated mononucleate aseptate cell (46); inviable elongated multinucleate aseptate vegetative cell (18)

Genes whose perturbation gives this phenotype (6):
- alp4 (gamma tubulin complex GCP2 subunit Alp4): alp4+ (wild_type, Overexpression, microscopy) PMID:16611237; alp4-C(566-784) (partial_amino_acid_deletion, Overexpression, microscopy) PMID:16611237; alp4-N(1-566) (partial_amino_acid_deletion, Overexpression, microscopy) PMID:16611237
- alp6 (gamma tubulin complex GCP3 subunit Alp6): alp6-N(1-581) (partial_amino_acid_deletion, Overexpression, microscopy) PMID:16611237; alp6+ (wild_type, Overexpression, microscopy) PMID:16611237
- apc13 (anaphase-promoting complex TPR lobe accessory factor Apc13): apc13+ (wild_type, Knockdown, microscopy) PMID:12477395
- bgs1 (primary septum and spore wall linear 1,3-beta-glucan synthase catalytic subunit Bgs1): bgs1-191 (amino_acid_mutation, Not assayed or wild type, microscopy) PMID:10545452
- cdc13 (G2/M B-type cyclin Cdc13): cdc13-9 (unknown, Not assayed or wild type, microscopy) PMID:8087848
- cds1 (replication checkpoint kinase cds1): cds1+ (wild_type, Overexpression, microscopy) PMID:11313465; cds1-T8A,T11A (amino_acid_mutation, Overexpression, microscopy) PMID:11313465

Further genes annotated to more specific terms (62):
byr4, cdc1, cdc10, cdc11, cdc12, cdc14, cdc15, cdc18, cdc2, cdc20, cdc23, cdc25, cdc27, cdc28, cdc3, cdc4, cdc45, cdc5, cdc6, cdc7, cdc8, crm1, cut15, cut23, cut9,
cwf15, dfp1, dpb2, etd1, hsk1, imp1, mcl1, mcm2, mcm4, mcm5, mcm6, mcm7, mis4, mob1, nap1, nda3, orc1, orc2, orc4, orc5, plo1, pol1, ppc89, prp12, rng2,
rng3, sds21, sfh1, sid2, sid4, smc6, spb70, spg1, srk1, tif1, top3, ubc11
